TG(20:0/20:4(5Z,8Z,11Z,14Z)/20:2n6)
Homo sapiens, Harmonizome dataset HMDB Metabolites of Enzymes

Link: http://www.hmdb.ca/metabolites/HMDB45984
Set type: metabolite
Association: protein-metabolite associations by manual literature curation
Measurement: association by literature curation

Genes (34):
APOA1, APOA4, APOA5, APOB, APOC3, APOE, CD36, CEL, CES1, CETP, CPT1A, CPT1B, CPT2, DGAT1, DGAT2, LIPA, LIPC, LIPE, LIPF, LIPG, LPL, MGLL, MOGAT1, MOGAT2, MOGAT3,
MTTP, P4HB, PLB1, PNLIP, PNLIPRP1, PNLIPRP2, PNPLA3, PNPLA4, SLC27A1
